# PD228639

Organism: Homo sapiens
Source: Probes & Drugs

Targets (10):
- MEN1 (menin 1): biochemical pActivity 4.5
- TDP1 (tyrosyl-DNA phosphodiesterase 1): biochemical pActivity 4.55
- TNNT2 (troponin T2, cardiac type): biochemical pActivity 5.66
- CRHR2 (corticotropin releasing hormone receptor 2): biochemical pActivity 4.94
- CRHBP (corticotropin releasing hormone binding protein): biochemical pActivity 4.94
- POLB (DNA polymerase beta): biochemical pActivity 4.2
- USP2 (ubiquitin specific peptidase 2): biochemical pActivity 4.95
- TNNI3 (troponin I3, cardiac type): biochemical pActivity 5.66
- KMT2A (lysine methyltransferase 2A): biochemical pActivity 4.5
- TNNC1 (troponin C1, slow skeletal and cardiac type): biochemical pActivity 5.66
